Organism: Homo sapiens
Source: Gene Ontology annotations
Aspect: biological process
Evidence codes: IDA direct assay; IEA electronic annotation; ISS sequence or structural similarity

Genes annotated directly (4):
- APLNR (apelin receptor): involved in, ISS; IEA
- MIR145 (microRNA 145): involved in, ISS (part of cellular response to transforming growth factor beta stimulus)
- MYOCD (myocardin): involved in, IEA
- QKI (QKI, KH domain containing RNA binding): involved in, IDA PMID:31331967

Further genes annotated to more specific terms (11):
- ADM (adrenomedullin)
- EDNRA (endothelin receptor type A)
- EFEMP2 (EGF-like fibulin extracellular matrix protein 2)
- ENG (endoglin)
- GATA6 (GATA binding protein 6)
- HES1 (hes family bHLH transcription factor 1)
- HEY2 (hes related family bHLH transcription factor with YRPW motif 2)
- MESP1 (mesoderm posterior bHLH transcription factor 1)
- NOTCH1 (notch receptor 1)
- RAMP2 (receptor activity modifying protein 2)
- VEGFA (vascular endothelial growth factor A)

GO term: vascular associated smooth muscle cell differentiation
The process in which a relatively unspecialized cell acquires specialized features of a vascular smooth muscle cell.
Identifier: GO:0035886
Synonyms: vascular smooth muscle cell differentiation; VSMC differentiation
Parent terms: is a smooth muscle cell differentiation; part of vasculature development
Child terms with annotated genes: cardiac vascular smooth muscle cell differentiation (5); vascular associated smooth muscle cell development (9)
